Rad51C-XRCC3 complex
Gallus gallus, Gene Ontology annotations

A DNA recombinase mediator complex that contains the Rad51 paralogs RAD51C and XRCC3, or orthologs thereof.

Identifier: GO:0033065
Synonyms: CX3 complex; Rad55-Rad57 complex
Parent terms: is a DNA recombinase mediator complex; is a nuclear protein-containing complex
Aspect: cellular component
Evidence codes: IBA biological aspect of ancestor; IEA electronic annotation

Genes annotated directly (2):
- XRCC3 (X-ray repair cross complementing 3): part of, IBA; IEA
- RAD51C (RAD51 paralog C): part of, IBA
